Set: slender build
Species: Homo sapiens
Database: Harmonizome dataset HPO Gene-Disease Associations
Description: Asthenic habitus refers to a slender build with long limbs, an angular profile, and prominent muscles or bones. (Human Phenotype Ontology, HP_0001533)
Link: http://compbio.charite.de/hpoweb/showterm?id=HP:0001533
Set type: phenotype
Association: gene-phenotype associations by mapping disease genes to disease phenotypes
Measurement: association by data aggregation

Genes (9):
- ACTA1 (actin alpha 1, skeletal muscle)
- COL6A1 (collagen type VI alpha 1 chain)
- COL6A2 (collagen type VI alpha 2 chain)
- COL6A3 (collagen type VI alpha 3 chain)
- DNA2 (DNA replication helicase/nuclease 2)
- GRIA3 (glutamate ionotropic receptor AMPA type subunit 3)
- NEB (nebulin)
- NSDHL (NAD(P) dependent 3-beta-hydroxysteroid dehydrogenase NSDHL)
- TGFB1 (transforming growth factor beta 1)
